# ZC3H10 (zinc finger CCCH-type containing 10)

Organism: Homo sapiens
Source: ChIP-Atlas target genes
Method: ChIP-seq peaks within 1 kb of the transcription start site, averaged over public experiments; at most 1,000 genes are listed

Genes ranked by mean peak score (140):
WDR74, SIRT4, DNAJB4, NPAS4, LSMEM1, HTR5A, C12orf57, SCRIB, P4HB, SAV1, POLR2J3, CCDC80, UBE3C, SAMD9L, ATP1B3, IQSEC3, POLDIP3, TTI2, CXXC1, CYB5R4, LOC645177, LINC02909, MTRNR2L2, ARID4A, MPND,
LEKR1, PLEKHG2, CREM, AKAP8, SUMO2, SYCE2, POLG2, SCAMP3, XKR6, H2BC5, ABCA7, RBBP5, DSTN, BFSP1, YJU2B, SEC24C, XKR7, PTP4A3, TEX2, HNMT, TYW2, SLC39A3, SETD5, GNAL, KIAA0319,
USE1, AKR1E2, CCDC88A, IBA57, CPNE4, CLDN22, H4C5, PARP2, MOB4, SH3BP4, MFSD6, TBL1X, PRKCSH, ODAD3, FEM1A, UCKL1, USP36, SUMO3, DVL2, CHGB, BABAM1, ZNF350, TRAF3IP3, ZBTB4, POLR2A,
FXN, POMZP3, RASGRP3, H4C15, H4C14, H1-2, HEXIM1, EIF3F, UBALD2, PALMD, MPP4, FN3K, KRTAP21-3, ILF2, POFUT4, FGGY, RPS27, KRABD2, B3GALT4, ZC3H10, TPM1, NR3C1, TSLIG1, RBBP4, YWHAZ,
CD320, EIF2D, GJA10, CSKMT, C11orf98, ZCWPW1, MEPCE, CHRNA9, FMO4, CHRNB2, SETD1A, GALM, TMF1, IPO9, GPR158, THOC6, MOV10, HCFC1R1, NRAS, TUBB4B, CHD4, ZFP37, TOMM40, CHCHD2, UFC1,
PRPSAP1, KPTN, MRPL1, C1orf174, SCYL3, NOL6, PYGO2, LOC101928120, TSSC4, KAT5, SUN1, PRAF2, NUDCD3, USF1, RNF130
